Organism: Homo sapiens
Source: Alliance of Genome Resources disease annotations
Evidence codes: IAGP association of genotype and phenotype; IEA electronic annotation

Associated genes (1):
- CERT1 (ceramide transporter 1): implicated, IAGP | implicated via orthology, IEA based on cert (Dme)

Disease: autosomal dominant intellectual developmental disorder 34
An autosomal dominant intellectual developmental disorder that has material basis in an autosomal dominant mutation of the CERT1 gene on chromosome 5q13.3.
Identifier: DOID:0070064
Synonyms: autosomal dominant mental retardation 34; autosomal dominant non-syndromic intellectual disability 34; CERTRA syndrome; intellectual disability, autosomal dominant 34; MRD34; NEDHSF
Parent terms: is a autosomal dominant intellectual developmental disorder
